Organism: Homo sapiens
Source: ChEA3 tissue library, colon
Content: genes co-expressed with the factor in samples of this tissue

Co-expressed genes (300):
NR2C1, TAMM41, LINS1, RP11-849H4.2, ZNF577, HERC2P4, TTPA, RNPC3, TRIM38, MTERF1, HYKK, ZNF649, ZNF345, DYNLT2, BET1, ZNF321P, DFFB, C17orf75, ZNF875, EFCAB11, AK9, RSBN1L, SMYD4, ZNF226, ZBTB3,
ALG9, FHIT, MPLKIP, PCBD2, MMACHC, SLC38A6, ZNF396, PHC3, NAA16, ALG14, SCML4, PPIL6, TTC14, AC009237.8, L3HYPDH, SPRYD4, ISCA1, DR1, FSAF1, HAUS3, ZNF606, SDCCAG8, SFXN5, ZNF682, GPATCH2L,
ZNF736, PIGB, COPS5, STPG1, MTHFD2L, BBS1, ELF2, C12orf43, CEBPZOS, ZNF658, AC241585.1, TMEM134, ZNF507, PIAS1, MFSD8, POLI, SLC25A53, ANKMY1, IQCK, ZNF250, TSLIG1, TBCK, NVL, ST3GAL6, TUBGCP5,
TSPAN31, ZNF181, ZNF747, APBA3, OARD1, CCDC159, PSTK, HEMK2, DHX35, ZNF789, ZCCHC10, IAH1, ERCC8, PIGP, SLC44A3-AS1, HAUS2, PRORP, RPS27L, SYNJ2BP-COX16, ATG10, UTS2B, IMMP1L, AP5S1, CDKAL1, NMUR1,
C14orf119, ZFP64, NGLY1, HINFP, CMC1, ARL17B, ZNF346, ZNF785, MTARC1, SUGT1, LLPH, SPIB, SUPT7L, CCNT2, SDHAF4, ZSWIM1, ALG11, RABL2B, CRYBB2P1, CD160, NSRP1, MORN1, ZP3, ARID4B, HSPBAP1,
MED22, METTL14, CYB5R4, TBC1D31, RP11-286N22.8, POMK, HACE1, DNAI4, PRORSD1P, ZMYM6, LIPT1, TTC5, RP3-449O17.1, ZNF586, ALDH6A1, SAR1B, DDX20, MITD1, NDUFA7, ATF1, PHF11, PAAF1, NUDT16L2P, GANC, SPCS1,
NDUFV3, CRYZL1, ZSCAN16, ZNF767P, GALT, MR1, CARINH, UBE2L5, EFHC1, COMMD10, SMIM19, TENT2, TRMT2B, NDUFC2-KCTD14, EMC4, ZNF71, NDUFAF6, SIDT1, DENND10, TMSB4XP4, TRMT13, ASCC1, BRD8, CHCHD5, RP11-497H16.7,
LSM8, ECD, TTC33, MINDY4, TMEM138, MTRF1, ZNF232, RP11-20I23.3, ST7L, POLR1HASP, SPEF2, RP11-26J3.4, TPTEP1, WDFY2, MRPL46, RNASEH2B, DNAJC15, ZNF585A, RBM23, C1orf174, CYTH1, PPP1R2, INTS4, TMED5, CINP,
RBM48, GTF2E1, ZNF717, STARD5, RP11-77K12.1, MANSC1, RP11-255H23.2, PLPBP, PTPDC1, RP11-244H3.4, DTD2, OST4, COA5, DCUN1D1, ORC3, TMEM143, TMLHE, OXNAD1, MSL2, KHDC4, RETREG3, ZDHHC24, ARL11, PIGL, ZSCAN5A,
CAMTA1, STAM2, ZNF141, RBM7, F8A3, ANKAR, DNM3, ATAT1, C14orf93, PTGES3L, NDUFA3, MCEE, TMEM69, COG1, RP11-644F5.10, ZNF23, ZNF230, TCHP, CAAP1, ETFRF1, ALG13, DCAF4, STOML1, NBR2, WASH3P,
ABCC11, AC004980.7, IFT80, COMMD7, DPP8, DCAKD, BOLA3, POLR2J3, NUP42, ATP23, CCR4, PROSER3, STX7, SETMAR, ELP4, CDKL1, SGK3, ZBTB25, SLC29A3, C1orf52, CDH8, TMEM230, HOXA3, IRAK1BP1, SRP54-AS1,
ATP6V0D2, ARMH4, ATP5PF, RNF146, C22orf39, MPV17, FYRD1, PIN4, YAF2, MMAA, AC011513.3, GATB, PIN1, C1orf210, ZNF790, UBASH3A, NPHP3-ACAD11, FLAD1, C12orf76, TTC17, CHST12, SNURF, IFT74, UBA5, C1orf74

Transcription factor: ZBED5 (zinc finger BED-type containing 5)
